Set: cdk16
Species: Homo sapiens
Database: Harmonizome dataset GeneRIF Biological Term Annotations
Description: cyclin-dependent kinase 16. The protein encoded by this gene belongs to the cdc2/cdkx subfamily of the ser/thr family of protein kinases. It may play a role in signal transduction cascades in terminally differentiated cells; in exocytosis; and in transport of secretory cargo from the endoplasmic reticulum. This gene is thought to escape X inactivation. Alternative splicing results in multiple transcript variants encoding different isoforms. [provided by RefSeq, Dec 2009] (NCBI Entrez Gene Database, 5127)
Set type: biological term
Association: gene-biological term associations from literature-supported statements describing functions of genes
Measurement: association by literature curation

Genes (2):
- CCNY (cyclin Y)
- CDK16 (cyclin dependent kinase 16)
